Organism: Homo sapiens
Source: Enrichr library ARCHS4 TFs Coexp
Set type: genes whose expression correlates most with the named gene across public RNA-seq samples
Resource: http://amp.pharm.mssm.edu/archs4

Genes (299):
SH2B1, NFIC, TLN2, LHPP, DOCK9, IQSEC2, ADCY4, PPP1R9B, SYNPO, SORBS1, TUBGCP6, NCDN, FZD4, ITPKB, ARHGEF15, NUMA1, MAG, CSRP1, MINK1, ACACB, IDUA, PPP1R12C, HSPA12B, LCNL1, PLIN4,
LGI3, SPTAN1, PKP4, ITPK1, RAB5B, TOM1L2, ZBTB4, PTPRM, GALNT15, ADD1, MLLT6, SNRNP70, TESK1, ARHGEF25, MBP, SBF1, MT-ND3, MAPK8IP1, PACS2, PRR18, MPRIP, EFHD1, MTSS2, ADH1B, ROBO4,
CIDEA, SASH1, VWA1, ACADVL, ATP1A2, NACC2, ABCA2, SGSM2, ADGRF5, INF2, TEF, CASKIN1, SORBS3, NOTCH4, ASPNAT, LIPE, HAPLN2, GPRC5B, HIP1R, BCAM, ADORA1, HCN2, MMRN2, GPIHBP1, TMT1A,
TMEM259, TNXB, CALCOCO1, RHOBTB2, RAPGEF5, PDE2A, CIDEC, ZNF358, LENG8, MAN2C1, SPARCL1, FAM53B, TINAGL1, CBX7, LMTK1, SLC25A29, NFIX, FLT4, MYO15B, NEURL1B, MGLL, ECHDC2, ARHGEF17, MTURN, MYO1C,
MYO18A, AOC3, TLE5, VWF, JCAD, ANGPTL2, DLG4, TPCN1, MCF2L, C1QTNF1, MICAL3, SNED1, COL15A1, CNP, PPP2R2C, KLF9, GPD1, KAT2A, PAQR6, TSHR, CD81, SPTBN1, CHRDL1, TG, FOXE1,
RP11-958N24.1, BCL2L2, PTPRB, MAPK8IP3, MAP3K10, AL513122.2, EPAS1, FOXO4, CDK18, MOBP, BTNL9, MAP3K6, CABP1, TNS1, RAP1GAP, THRA, ZC3H7B, AC255361.1, CDC42BPB, DVL1, RETSAT, IGSF8, ALS2CL, PLXNB1, KCNJ9,
TBC1D9B, MCAM, NHERF2, SEPTIN4, PKD1P1, BTBD2, DDN, KIF1C, KIFC2, LYNX1, CLSTN1, TAOK2, SMTN, AVPR2, MAP4, LAMB2, DNAJB2, CLDN5, RIPOR1, AQP1, MOG, ZCCHC24, AKT2, PIP5K1C, PALMD,
ARHGAP23, AQP7, SNX1, SEMA3G, ZSWIM8, LTBP3, CTIF, PLXNB3, LAMA5, ANKRD24, ABR, DAAM2, NUCB1, SNCB, NXPH3, CPLX1, SNPH, RHOB, SPTBN4, HHATL, RAMP3, LTBP4, DBNDD2, NPR1, PNPLA2,
SIN3B, SMOC2, LRP4, SORT1, TMEM235, MXD4, PAX8, MAP7D1, CRYAB, SLC25A23, NCOR2, HDAC7, FMOD, RALGDS, BOK, TP53INP2, SEPTIN8, TRIM8, FGF1, TMEM278, FMNL2, CERCAM, SNTA1, PLEKHM2, ATP13A4,
PLEKHB1, NFE2L1, SH3GLB2, GABBR1, GIT1, ATN1, CIC, PKD1, CD300LG, CASKIN2, PINK1, PHLDB1, PDZD2, LGI4, DNM1, TSC2, PCOLCE2, ANAPC2, LRP1, LEP, C14orf180, CAMTA2, TMEM151A, SPNS2, MT3,
USF2, SOX18, SHANK3, ZMIZ2, PTGDS, LZTS2, ALDH2, SKI, CNOT12, FA2H, ZDHHC8, NEURL4, DAB2IP, NDRG2, CRY2, ABCA8, ZBTB47, GRIN1, DMPK, KCNJ10, BIN1, TMEM94, ADIPOQ, ADAMTS15, PLEKHG5,
TNK2, HSPB6, KCNJ16, FP325317.1, TPPP, FAIM2, VPS13D, PNPLA7, PLEKHH1, CEP170B, CTSF, MROH1, ACAP3, KCNIP2, RGL3, PLIN1, HDAC5, ITGA7, TTYH2, TRARG1, MYRF, HSF4, PALM, CARNS1

Gene set: RAPGEF3 human tf ARCHS4 coexpression
